auditory system disease
Drosophila melanogaster, Alliance of Genome Resources disease annotations

A sensory system disease that is characterized by auditory dysfunction located in the auditory system.

Identifier: DOID:2742
Synonyms: ear and mastoid disease; ear disease; ear diseases; otological disease; otological diseases; otologic disease
Parent terms: is a sensory system disease; is a Otorhinolaryngologic Diseases
Child terms with annotated genes: tympanosclerosis (4); retrocochlear disease (25); inner ear disease (240); middle ear disease (47); Congenital Microtia (12); Hearing Disorders (245); Otitis (46)
Further genes annotated only to more specific terms: 319
Evidence codes: IEA electronic annotation

Associated genes (21):
- so (sine oculis): implicated via orthology, IEA based on SIX1 (Hsa)
- btl (breathless): implicated via orthology, IEA based on Fgfr1 (Rno)
- CG4849 (uncharacterized protein): implicated via orthology, IEA based on EFTUD2 (Hsa)
- pb (proboscipedia): implicated via orthology, IEA based on HOXA2 (Hsa)
- htl (heartless): implicated via orthology, IEA based on Fgfr1 (Rno)
- Bhmt (Betaine-homocysteine S-methyltransferase): implicated via orthology, IEA based on MTR (Hsa)
- Gabat (gamma-aminobutyric acid transaminase): implicated via orthology, IEA based on Abat (Rno)
- CG5921 (uncharacterized protein): implicated via orthology, IEA based on USH1C (Hsa)
- croc (crocodile): implicated via orthology, IEA based on FOXC1 (Hsa)
- sn (singed): implicated via orthology, IEA based on Fscn2 (Mmu)
- Tehao (tehao): implicated via orthology, IEA based on TLR2 (Hsa), TLR4 (Hsa)
- Prestin (prestin): implicated via orthology, IEA based on SLC26A5 (Hsa)
- Pde11 (Phosphodiesterase 11): implicated via orthology, IEA based on Pde5a (Rno)
- CG7560 (uncharacterized protein): implicated via orthology, IEA based on MTHFR (Hsa)
- dare (defective in the avoidance of repellents): implicated via orthology, IEA based on ARH1 (Sce)
- Tl (Toll): implicated via orthology, IEA based on TLR2 (Hsa), TLR4 (Hsa)
- Toll-9 (Toll-9): implicated via orthology, IEA based on TLR2 (Hsa)
- Arc2 (Activity-regulated cytoskeleton associated protein 2): implicated via orthology, IEA based on ARC (Hsa) | marker via orthology, IEA based on Arc (Rno)
- CG10621 (uncharacterized protein): implicated via orthology, IEA based on MTR (Hsa)
- ck (crinkled): implicated, CEA (ck<13>) PMID:15886106; CEA (P{PZ}ck<07130>) PMID:15886106
- Nmdar2 (NMDA receptor 2): marker via orthology, IEA based on Grin2a (Rno)
